Compounds and their targets, Probes & Drugs
Organism: Homo sapiens

JWH-208: CNR1 (biochemical pActivity 6.75); CNR2 (biochemical pActivity 6.24)
PD217812: CNR1 (biochemical pActivity 6.7; cellular pActivity 5.9)
PD089836: CNR1 (biochemical pActivity 6.7; cellular pActivity 6.54); CNR2 (cellular pActivity 5.97)
CB2R/FAAH modulator-3: CNR1 (biochemical pActivity 6.82; cellular pActivity 6.98); FAAH (biochemical pActivity 5.21); CNR2 (biochemical pActivity 7.97; cellular pActivity 7.06)
HHC, 9 beta-OH: CNR1 (biochemical pActivity 6.84)
PD242756: CNR1 (biochemical pActivity 6.88)
PD186992: CNR1 (biochemical pActivity 6.89); CNR2 (biochemical pActivity 4.99)
JWH-244: CNR1 (biochemical pActivity 6.89); CNR2 (biochemical pActivity 7.75)
JWH-303: CNR1 (biochemical pActivity 6.93); CNR2 (biochemical pActivity 6.86)
PD243094: CNR1 (biochemical pActivity 6.93; cellular pActivity 7.5); CNR2 (biochemical pActivity 6.36)
MCHB-1: CNR1 (biochemical pActivity 6.96); CNR2 (biochemical pActivity 8.43; cellular pActivity 9.28)
PD166018: CNR1 (biochemical pActivity 6.98; cellular pActivity 7.42); CNR2 (cellular pActivity 7.58)
PD089027: CNR1 (biochemical pActivity 6.98; cellular pActivity 7.72); CNR2 (cellular pActivity 7.58)
PD128338: CNR1 (biochemical pActivity 7.0)
PD181556: CNR1 (biochemical pActivity 7.04); CNR2 (biochemical pActivity 6.24)
JWH 167: CNR1 (biochemical pActivity 7.04); CNR2 (biochemical pActivity 6.8)
JWH 198: CNR1 (biochemical pActivity 7.06)
JWH 030: CNR1 (biochemical pActivity 7.06)
PD091211: CNR1 (biochemical pActivity 7.08)
PD243740: CNR1 (biochemical pActivity 7.0; cellular pActivity 7.27)
JWH-372: CNR1 (biochemical pActivity 7.11); CNR2 (biochemical pActivity 8.09)
PD242962: CNR1 (biochemical pActivity 7.12)
JWH-246: CNR1 (biochemical pActivity 7.16); CNR2 (biochemical pActivity 7.8)
 JWH 200 5-hydroxyindole metabolite: CNR1 (biochemical pActivity 7.16; cellular pActivity 5.55); CNR2 (cellular pActivity 7.42)
PD243264: CNR1 (biochemical pActivity 7.1; cellular pActivity 7.75); CNR2 (biochemical pActivity 6.45)
PD091369: CNR1 (biochemical pActivity 7.21)
JWH-253: CNR1 (biochemical pActivity 7.21); CNR2 (biochemical pActivity 7.08)
Arachidonoyl-N-methyl amide: CNR1 (biochemical pActivity 7.22)
JWH-373: CNR1 (biochemical pActivity 7.22); CNR2 (biochemical pActivity 7.16)
PD019520: CNR1 (biochemical pActivity 7.23)
PD092454: CNR1 (biochemical pActivity 7.28); CNR2 (biochemical pActivity 6.55)
PD093657: CNR1 (biochemical pActivity 7.32; cellular pActivity 8.41); CNR2 (cellular pActivity 6.62)
PD091877: CNR1 (biochemical pActivity 7.34)
PD182732: CNR1 (biochemical pActivity 7.34); CNR2 (biochemical pActivity 5.21)
.delta.8-THC: CNR1 (biochemical pActivity 7.36; cellular pActivity 7.32); CNR2 (biochemical pActivity 7.5; cellular pActivity 7.76)
XLR12: CNR1 (biochemical pActivity 7.36; cellular pActivity 7.82); CNR2 (biochemical pActivity 9.08; cellular pActivity 10.05)
JWH-371: CNR1 (biochemical pActivity 7.38); CNR2 (biochemical pActivity 7.19)
PD243687: CNR1 (biochemical pActivity 7.38; cellular pActivity 8.43); CNR2 (biochemical pActivity 6.64)
JWH-308: CNR1 (biochemical pActivity 7.39); CNR2 (biochemical pActivity 7.48)
JWH 073 4-hydroxyindole metabolite: CNR1 (biochemical pActivity 7.4)
